microtubule
Arabidopsis thaliana, Gene Ontology annotations

Any of the long, generally straight, hollow tubes of internal diameter 12-15 nm and external diameter 24 nm found in a wide variety of eukaryotic cells; each consists (usually) of 13 protofilaments of polymeric tubulin, staggered in such a manner that the tubulin monomers are arranged in a helical pattern on the microtubular surface, and with the alpha/beta axes of the tubulin subunits parallel to the long axis of the tubule; exist in equilibrium with pool of tubulin monomers and can be rapidly assembled or disassembled in response to physiological stimuli; concerned with force generation, e.g. in the spindle.

Identifier: GO:0005874
Synonyms: microtubuli; microtubulus
Parent terms: is a polymeric cytoskeletal fiber; part of microtubule cytoskeleton
Child terms with annotated genes: spindle microtubule (29); nuclear microtubule (12); cytoplasmic microtubule (77); microtubule end (9)
Aspect: cellular component
Evidence codes: HDA high-throughput direct assay; IBA biological aspect of ancestor; IDA direct assay; IEA electronic annotation

Genes annotated directly (51):
- AT4G18570 (Tetratricopeptide repeat (TPR)-like superfamily protein): located in, IDA PMID:35975703
- RIP2 (ROP interactive partner 3): is active in, IBA | located in, IDA PMID:36314989
- AT4G31880 (transcriptional regulator): located in, IDA PMID:38446745
- TUBG1 (gamma-tubulin): located in, IDA PMID:16603653; IEA
- IQD3 (IQ-domain 3): colocalizes with, IDA PMID:28115582; IBA
- AT1G70340 (dicer-like protein (DUF936)): colocalizes with, IDA PMID:29133465 | located in, IDA PMID:29133465; IEA
- AT1G08760 (GPI-anchored adhesin-like protein, putative (DUF936)): colocalizes with, IDA PMID:29133465 | located in, IDA PMID:29133465; IEA
- QQT1 (P-loop containing nucleoside triphosphate hydrolases superfamily protein): located in, IDA PMID:17419841
- IQD6 (IQ-domain 6): colocalizes with, IDA PMID:28115582; IBA
- LNG1 (longifolia1): colocalizes with, IBA
- AT5G67620 (DUF4228 domain protein): located in, HDA PMID:15469496
- ESP: located in, IDA PMID:23898031
- MAP65-1 (microtubule-associated proteins 65-1): located in, IDA PMID:22443289
- LNG2 (longifolia2): colocalizes with, IDA PMID:22286137; IBA
- MAP65-8 (microtubule-associated protein 65-8): located in, HDA PMID:15469496
- QWRF2 (QWRF motif protein (DUF566)): located in, IDA PMID:33634133
- iqd2 (IQ-domain 2): colocalizes with, IDA PMID:28115582
- iqd8 (IQ-domain 8): colocalizes with, IBA
- AT2G28620 (P-loop containing nucleoside triphosphate hydrolases superfamily protein): located in, IDA PMID:17652157
- MAP65-2 (microtubule-associated protein 65-2): located in, IDA PMID:22443289
- GCP2 (gamma-tubulin complex protein 2): located in, IDA PMID:16603653; IEA
- IQD5 (IQ-domain 5): colocalizes with, IDA PMID:28115582
- IQD7 (IQ-domain 7): colocalizes with, IDA PMID:28115582; IBA
- Iqd4 (IQ-domain 4): colocalizes with, IDA PMID:28115582; IBA
- AT5G18700 (kinase family with ARM repeat domain-containing protein): colocalizes with, IDA PMID:19268593
- IQD16 (IQ-domain 16): colocalizes with, IDA PMID:28115582; IBA
- AT4G13370 (serine/arginine repetitive matrix protein, putative (DUF936)): colocalizes with, IDA PMID:29133465 | located in, IDA PMID:29133465; IEA
- QQT2 (P-loop containing nucleoside triphosphate hydrolases superfamily protein): located in, IDA PMID:17419841
- CAM2 (calmodulin 2): located in, IDA PMID:23204523
- AT2G31920 (elongation factor 1-delta, putative (DUF936)): colocalizes with, IDA PMID:29133465 | located in, IDA PMID:29133465; IEA
- RIP3 (ROP interactive partner 4): is active in, IBA | located in, IDA PMID:20832900
- AT2G37070 (TRIO/F-actin-binding protein): is active in, IBA | located in, IDA PMID:28148225
- AT1G23790 (dicer-like protein (DUF936)): colocalizes with, IDA PMID:29133465 | located in, IDA PMID:29133465; IEA
- SPC98 (spindle pole body component 98): located in, IDA PMID:22144887
- SCO3 (SNOWY COTYLEDON protein (DUF566)): located in, IDA PMID:33634133
- AT3G14170 (hypothetical protein (DUF936)): located in, IDA PMID:29133465; IEA
- MOR1 (ARM repeat superfamily protein): located in, IDA PMID:12198497
- DL1 (dynamin-like protein): is active in, IBA | located in, IDA PMID:15923323
- AT1G15940 (Tudor/PWWP/MBT superfamily protein): located in, IDA PMID:38446745
- AT3G19610 (hypothetical protein (DUF936)): colocalizes with, IDA PMID:29133465 | located in, IDA PMID:29133465; IEA
- KINESIN-13A (P-loop containing nucleoside triphosphate hydrolases superfamily protein): is active in, IBA | located in, IDA PMID:20832900
- AUR1 (ataurora1): located in, IDA PMID:22150830
- MAP65-5 (microtubule-associated protein 65-5): located in, HDA PMID:15469496; IDA PMID:18408045
- AN (NAD(P)-binding Rossmann-fold superfamily protein): is active in, IBA | located in, IDA PMID:35975703
- TPX2: located in, IDA PMID:22150830; IEA
- TUA6 (Tubulin/FtsZ family protein): is active in, IBA | located in, IDA PMID:12609049; IEA
- EB1B (end binding protein 1B): located in, HDA PMID:15469496
- PLE (Microtubule associated protein (MAP65/ASE1) family protein): located in, HDA PMID:15469496
- IQD1 (IQ-domain 1): is active in, IBA | located in, IDA PMID:23204523
- MRH2 (Armadillo/beta-catenin repeat family protein / kinesin motor family protein): is active in, IBA | located in, IDA PMID:25248719
- KLCR1 (Tetratricopeptide repeat (TPR)-like superfamily protein): located in, IDA PMID:23204523

Genes annotated directly: is active in, IBA (36):
- ARK2 (armadillo repeat kinesin 2)
- AT3G63480 (ATP binding microtubule motor family protein)
- AT1G21730 (P-loop containing nucleoside triphosphate hydrolases superfamily protein)
- AT5G06670 (P-loop containing nucleoside triphosphate hydrolases superfamily protein)
- AT3G16060 (ATP binding microtubule motor family protein)
- ATK5 (kinesin 5)
- KINESIN-12B (phragmoplast-associated kinesin-related protein)
- AT4G14330 (P-loop containing nucleoside triphosphate hydrolases superfamily protein)
- ATK3 (kinesin 3)
- DRP3A (dynamin-related protein 3A)
- DRP5A (Dynamin related protein 5A)
- ATK2 (kinesin 2)
- AT5G27550 (P-loop containing nucleoside triphosphate hydrolases superfamily protein)
- AT3G49650 (P-loop containing nucleoside triphosphate hydrolases superfamily protein)
- AT1G20060 (ATP binding microtubule motor family protein)
- AT5G27950 (P-loop containing nucleoside triphosphate hydrolases superfamily protein)
- AT5G23910 (ATP binding microtubule motor family protein)
- AT3G12020 (P-loop containing nucleoside triphosphate hydrolases superfamily protein)
- ADL6 (dynamin-like protein 6)
- AT2G21380 (Kinesin motor family protein)
- AT3G20150 (Kinesin motor family protein)
- PAKRP1 (phragmoplast-associated kinesin-related protein 1)
- DRP3B (dynamin related protein)
- AT1G55550 (P-loop containing nucleoside triphosphate hydrolases superfamily protein)
- DL1D (DYNAMIN-like 1D)
- ARK3 (armadillo repeat kinesin 3)
- DL1C (DYNAMIN-like 1C)
- ZWI (kinesin-like calmodulin-binding protein (ZWICHEL))
- AT5G02370 (ATP binding microtubule motor family protein)
- DL1B (DYNAMIN-like 1B)
- ATK1 (kinesin 1)
- ARC5 (P-loop containing nucleoside triphosphate hydrolases superfamily protein)
- AT4G39050 (Kinesin motor family protein)
- DL3 (dynamin-like 3)
- DRP4C (Dynamin related protein 4C)
- DL1E (DYNAMIN-like 1E)

Genes annotated directly: is active in, IBA | located in, IEA (14):
TUA1, TUA2, TUA3, TUA4, TUA5, TUB1, TUB2, TUB3, TUB4, TUB5, TUB6, TUB7, TUB8, TUB9

Genes annotated directly: located in, IEA (17):
AT3G01015 AT2G07170 AT5G37478 AT1G59850 TOR1 AT5G15510 AT1G27210 AT5G07170 AT1G54385 FTSZ1-1 AT3G03970 AT5G44270 AT1G50890 AT5G62240 AT4G22860 AT4G11990 AT5G62580

Shown not to apply (2):
- MAP65-8 : located in, IDA PMID:19060108
- MAP65-9 (microtubule-associated protein 65-9): located in, IDA PMID:19060108

Further genes annotated to more specific terms (90):
- AIR9 (Outer arm dynein light chain 1 protein)
- AR791 (actin binding protein family)
- AT1G07120 (CHUP1-like protein)
- AT1G18550 (ATP binding microtubule motor family protein)
- AT1G19835 (filament-like protein (DUF869))
- AT1G21810 (filament-like protein (DUF869))
- AT1G27850 (RUN/FYVE domain protein)
- AT1G44120 (CELLULOSE SYNTHASE INTERACTIVE 2)
- AT1G48280 (hydroxyproline-rich glycoprotein family protein)
- AT1G54460 (TPX2 (targeting protein for Xklp2) protein family)
- AT1G61000 (kinetochore protein)
- AT1G64300 (Protein kinase family protein)
- AT1G70950 (TPX2 (targeting protein for Xklp2) protein family)
- AT1G77460 (CELLULOSE SYNTHASE INTERACTIVE 3)
- AT2G20616 (QWRF motif protein (DUF566))
- AT2G24970 (spindle/kinetochore-associated protein)
- AT2G25480 (TPX2 (targeting protein for Xklp2) protein family)
- AT2G35880 (TPX2 (targeting protein for Xklp2) protein family)
- AT2G36200 (P-loop containing nucleoside triphosphate hydrolases superfamily protein)
- AT2G37420 (ATP binding microtubule motor family protein)
- AT2G38160 (uncharacterized protein)
- AT2G40070 (flocculation FLO11-like protein)
- AT2G43990 (GPI-anchored adhesin-like protein)
- AT3G01450 (ARM repeat superfamily protein)
- AT3G05270 (filament-like protein (DUF869))
- AT3G08670 (serine/arginine repetitive matrix-like protein)
- AT3G09000 (proline-rich family protein)
- AT3G18530 (ARM repeat superfamily protein)
- AT3G23090 (TPX2 (targeting protein for Xklp2) protein family)
- AT3G45850 (P-loop containing nucleoside triphosphate hydrolases superfamily protein)
- AT3G51540 (mucin-5AC-like protein)
- AT3G60660 (spindle/kinetochore-associated-like protein)
- AT4G15830 (ARM repeat superfamily protein)
- AT4G32330 (TPX2 (targeting protein for Xklp2) protein family)
- AT5G01280 (GPI-anchored protein)
- AT5G14790 (ARM repeat superfamily protein)
- AT5G17410 (Spc97 / Spc98 family of spindle pole body (SBP) component)
- ATZW10 (centromere/kinetochore protein, putative (ZW10))
- AUG2 (HAUS augmin-like complex subunit)
- AUG4 (HAUS augmin-like complex subunit)
- AUG5 (HAUS augmin-like complex subunit)
- AUG6 (HAUS augmin-like complex subunit)
- AUG7 (nuclear matrix protein)
- AUR2 (ataurora2)
- AUR3 (ataurora3)
- BUB3.1 (Transducin/WD40 repeat-like superfamily protein)
- BUBR1 (BUB1-related (BUB1: budding uninhibited by benzymidazol 1))
- CDC2 (cell division control 2)
- CESA6 (cellulose synthase 6)
- CKL6 (casein kinase I-like 6)
- CLASP (CLIP-associated protein)
- CSI1 (binding protein)
- EB1a (microtubule end binding protein EB1A)
- EB1C (end binding protein 1C)
- EDE1 (ENDOSPERM DEFECTIVE protein (DUF566))
- EMB2804 (tubulin folding cofactor B)
- FRA1 (P-loop containing nucleoside triphosphate hydrolases superfamily protein)
- GIP1
- IQD13 (IQ-domain 13)
- IQD14 (IQ-domain 14)
- iqd21 (IQ-domain 21)
- KLCR2 (Tetratricopeptide repeat (TPR)-like superfamily protein)
- KLCR3 (Tetratricopeptide repeat (TPR)-like superfamily protein)
- MAD2 (DNA-binding HORMA family protein)
- MAP18 (microtubule-associated protein 18)
- MAP65-4 (microtubule-associated protein 65-4)
- MAP70-1 (microtubule-associated proteins 70-1)
- MAP70-2 (microtubule-associated proteins 70-2)
- MAP70-3 (microtubule-associated proteins 70-3)
- MAP70-4 (microtubule-associated proteins 70-4)
- NEDD1 (Transducin/WD40 repeat-like superfamily protein)
- NEK5 (Serine/Threonine kinase catalytic domain protein)
- NEK6 (serine/threonine-protein kinase NEK5)
- Nek7 (NIMA-related kinase 7)
- PCAP1 (plasma-membrane associated cation-binding protein 1)
- QWRF3 (QWRF motif protein (DUF566))
- QWRF4 (QWRF motif protein (DUF566))
- QWRF6 (QWRF motif protein (DUF566))
- QWRF7 (QWRF motif protein (DUF566))
- QWRF8 (QWRF motif protein (DUF566))
- QWRF9 (QWRF motif protein (DUF566))
- RIC1 (ROP-interactive CRIB motif-containing protein 1)
- SP1L1 (SPIRAL1-like1)
- SP1L2 (SPIRAL1-like2)
- SP1L3 (SPIRAL1-like3)
- SP1L4 (SPIRAL1-like4)
- SP1L5 (SPIRAL1-like5)
- SPR1 (spiral1)
- WDL1 (WVD2-like 1)
- WVD2 (TPX2 (targeting protein for Xklp2) protein family)
